# Purpura, Thrombotic Thrombocytopenic

Organism: Homo sapiens
Source: Harmonizome dataset HuGE Navigator Gene-Phenotype Associations
Set type: phenotype
Association: gene-phenotype associations by automated GWAS curation
Measurement: genetic association by text-mining

Genes (12):
- ADAMTS13 (ADAM metallopeptidase with thrombospondin type 1 motif 13)
- CFH (complement factor H)
- F13A1 (coagulation factor XIII A chain)
- F2 (coagulation factor II, thrombin)
- F5 (coagulation factor V)
- HLA-DQB1 (major histocompatibility complex, class II, DQ beta 1)
- HLA-DRB1 (major histocompatibility complex, class II, DR beta 1)
- HLA-DRB3 (major histocompatibility complex, class II, DR beta 3)
- HLA-DRB4 (major histocompatibility complex, class II, DR beta 4)
- MTHFR (methylenetetrahydrofolate reductase)
- TAF1 (TATA-box binding protein associated factor 1)
- TLR9 (toll like receptor 9)
